Relations of Homo sapiens MSN in curated interaction databases, through Pathway Commons

MSN interacts with AAR2 (BioGRID) [PMID 28515276]; AATF (BioGRID) [PMID 35271311]; AATK (IntAct/BioGRID) [PMID 35384245]; ABCE1 (BioGRID) [PMID 25659154]; ACAA2 (BioGRID) [PMID 26344197]; ACTB (BioGRID) [PMID 34079125]; AHCY (BioGRID) [PMID 22863883]; AIMP1 (BioGRID) [PMID 35831314]; AKR1B1 (BioGRID) [PMID 26344197]; APEX1 (BioGRID) [PMID 28986522]; ARCN1 (BioGRID) [PMID 35831314]; ARFGAP1 (IntAct) [PMID 22363216]; ARFGEF1 (BioGRID) [PMID 35831314]; ARHGAP1 (BioGRID) [PMID 35831314]; ARHGAP21 (BioGRID) [PMID 32203420]; ARHGDIA (BioGRID) [PMID 15659383, 26344197]; ARHGEF15 (IntAct/BioGRID) [PMID 32203420]; ARMC5 (BioGRID) [PMID 35687106]; ASNS (BioGRID) [PMID 22863883]; ATG16L1 (BioGRID) [PMID 30196744]; ATIC (BioGRID) [PMID 22863883]; ATP5F1B (BioGRID) [PMID 35831314]; BAP1 (BioGRID) [PMID 35446349]; BCAP31 (HPRD) [PMID 12594175]; BID (BioGRID) [PMID 15659383].
MSN interacts with BMI1 (IntAct) [PMID 34316702]; BRCA1 (BioGRID) [PMID 21282464]; BRD4 (BioGRID) [PMID 32416067]; C9orf72 (IntAct) [PMID 29950492]; CALD1 (BioGRID) [PMID 35831314]; CALR (BioGRID) [PMID 26344197]; CALU (BioGRID) [PMID 26344197]; CAND1 (BioGRID) [PMID 35831314]; CAPN1 (BioGRID) [PMID 35831314]; CAPN2 (BioGRID) [PMID 22863883]; CAPZA1 (BioGRID) [PMID 35831314]; CAPZB (BioGRID) [PMID 35831314]; CASP10 (BioGRID) [PMID 15659383]; CASP8 (BioGRID) [PMID 15659383]; CAV1 (BioGRID) [PMID 34079125]; CCDC6 (BioGRID) [PMID 35831314]; CCT3 (BioGRID) [PMID 35831314]; CD151 (BioGRID) [PMID 35271311]; CD177 (IntAct) [PMID 21193407]; CD274 (BioGRID) [PMID 32941674]; CD2AP (BioGRID) [PMID 26344197]; CD44 (IntAct/BioGRID) [PMID 9472040, 23855374]; CD46 (BioGRID/HPRD) [PMID 7884872]; CD81 (BioGRID) [PMID 23463506]; CD93 (BIND/HPRD) [PMID 15819698].
MSN interacts with CDC37 (BioGRID) [PMID 35831314]; CDC73 (BioGRID) [PMID 27462432]; CDK11B (BioGRID) [PMID 21988832]; CDK2 (IntAct/BioGRID) [PMID 17353931, 21319273]; CDK9 (BioGRID) [PMID 26209609]; CFTR (IntAct/BioGRID) [PMID 26618866, 36012204]; CHMP4C (BioGRID) [PMID 31586073]; CKAP5 (BioGRID) [PMID 35831314]; CNTRL (BioGRID) [PMID 35271311]; CRB1 (IntAct) [PMID 17920587]; CTNNA1 (BioGRID) [PMID 35831314]; CTNNB1 (BioGRID) [PMID 26344197]; CTSD (BioGRID) [PMID 35831314]; CUL2 (BioGRID) [PMID 35831314]; DARS1 (BioGRID) [PMID 35831314]; DCPS (BioGRID) [PMID 22863883]; DHX15 (BioGRID) [PMID 22863883]; DIAPH1 (BioGRID) [PMID 35831314]; DUT (BioGRID) [PMID 26344197]; DYNLL1 (BioGRID) [PMID 35831314]; E2F4 (BioGRID) [PMID 35253629]; EFTUD2 (BioGRID) [PMID 28515276]; EIF4G1 (BioGRID) [PMID 35831314]; EIF5AL1 (BioGRID) [PMID 26344197]; ELAVL1 (BioGRID) [PMID 19322201].
MSN interacts with ELF3 (IntAct) [PMID 17353931]; EMC4 (BioGRID) [PMID 27342126]; ENO1 (BioGRID) [PMID 26344197]; ENO2 (BioGRID) [PMID 26344197]; EPHB2 (IntAct/BioGRID) [PMID 35384245]; ERBB2 (IntAct/BioGRID) [PMID 31980649]; ERO1A (BioGRID) [PMID 35831314]; EWSR1 (BioGRID) [PMID 24999758]; EZH2 (BioGRID) [PMID 36517590]; EZR (IntAct/BioGRID/HPRD) [PMID 7579708, 8248180, 15096511, 15659383, 26496610, 29568061 and 4 more]; FABP5 (BioGRID) [PMID 26344197]; FADD (BioGRID) [PMID 15659383]; FAS (BioGRID) [PMID 15659383]; FASLG (BioGRID) [PMID 15659383]; FAXC (BioGRID) [PMID 26344197]; FBXW7 (BioGRID) [PMID 33658012]; FDPS (BioGRID) [PMID 35831314]; FGFR1 (IntAct/BioGRID) [PMID 35384245]; FGFR4 (IntAct/BioGRID) [PMID 35384245]; FH (BioGRID) [PMID 22863883]; FKBP2 (BioGRID) [PMID 26344197]; FLT4 (IntAct/BioGRID) [PMID 35384245]; FN1 (IntAct/BioGRID) [PMID 19738201]; GANAB (BioGRID) [PMID 35831314]; GAPDH (BioGRID) [PMID 35831314].
MSN interacts with GART (BioGRID) [PMID 35831314]; GDI1 (BioGRID) [PMID 26344197]; GINS3 (BioGRID) [PMID 22863883]; GSK3B (BioGRID) [PMID 30711629]; GSS (BioGRID) [PMID 22863883]; GTF3C4 (BioGRID) [PMID 22939629]; H2AX (IntAct/BioGRID) [PMID 20000738]; HADHA (BioGRID) [PMID 22939629]; HDAC2 (BioGRID) [PMID 30737378]; HDAC6 (BioGRID) [PMID 35676659]; HDGF (BioGRID) [PMID 35831314]; HLA-B (IntAct/BioGRID) [PMID 17353931]; HLA-C (IntAct) [PMID 17353931]; HNRNPA1 (BioGRID) [PMID 26344197]; HNRNPA2B1 (BioGRID) [PMID 35831314]; HNRNPH1 (BioGRID) [PMID 35831314]; HNRNPK (BioGRID) [PMID 35831314]; HNRNPM (BioGRID) [PMID 35831314]; HRAS (BioGRID) [PMID 30442766]; HSD17B10 (BioGRID) [PMID 26344197]; HSPA4 (BioGRID) [PMID 26344197]; HSPA4L (BioGRID) [PMID 26344197]; HSPA5 (BioGRID) [PMID 22863883]; HSPA8 (BioGRID) [PMID 32687490]; HSPA9 (BioGRID) [PMID 35831314].
MSN interacts with HSPB1 (BioGRID) [PMID 26344197]; HSPE1 (BioGRID) [PMID 26344197]; HSPH1 (BioGRID) [PMID 26344197]; ICAM1 (BioGRID/HPRD) [PMID 12082081, 23463506]; ICAM2 (BioGRID/HPRD) [PMID 9472040]; ICAM3 (BioGRID/HPRD) [PMID 9298994, 11784723, 23463506]; IFITM3 (BioGRID) [PMID 34709727]; IGF1R (IntAct/BioGRID) [PMID 35384245]; IGSF8 (BioGRID) [PMID 23463506]; IKBKE (IntAct) [PMID 17353931]; IMPA2 (BioGRID) [PMID 26344197]; IMPDH2 (BioGRID) [PMID 35831314]; IPO5 (BioGRID) [PMID 35831314]; ISG15 (BioGRID) [PMID 16009940]; ISYNA1 (BioGRID) [PMID 26344197]; ITGA4 (BioGRID) [PMID 22623428]; JUP (BioGRID) [PMID 26344197]; KCNK3 (IntAct) [PMID 36012204]; KIAA0319L (BioGRID) [PMID 35271311]; KIF14 (BioGRID) [PMID 31586073]; KRAS (BioGRID) [PMID 30442766]; L1CAM (HPRD) [PMID 12070130]; LAMP2 (BioGRID) [PMID 35271311]; LCP1 (BioGRID) [PMID 26344197]; LINC01554 (BioGRID) [PMID 30809309].
MSN interacts with LMO2 (IntAct/BioGRID) [PMID 32296183]; LOXL2 (BioGRID) [PMID 31409639]; LRRK2 (IntAct/BioGRID) [PMID 20642453, 22363216, 22952686, 23241358, 24351927, 24695735 and 5 more]; LTK (IntAct/BioGRID) [PMID 35384245]; MAP3K7 (IntAct/BioGRID) [PMID 32707033]; MAPK10 (IntAct/BioGRID) [PMID 23602568, 32707033]; MAPK8 (BioGRID) [PMID 15659383]; MAPT (IntAct/BioGRID) [PMID 35063084, 36634849]; MARS1 (BioGRID) [PMID 35831314]; MAT2A (BioGRID) [PMID 35831314]; MCM2 (BioGRID) [PMID 25963833]; ME1 (BioGRID) [PMID 26344197]; METTL14 (IntAct/BioGRID) [PMID 29507755]; MISP (IntAct/BioGRID) [PMID 28514442]; MNS1 (BioGRID) [PMID 35271311]; MRPL12 (IntAct/BioGRID) [PMID 28514442]; MYBPC2 (IntAct/BioGRID) [PMID 23414517]; MYC (BioGRID) [PMID 29467282]; MYH9 (IntAct/BioGRID) [PMID 26496610]; MYLK4 (IntAct/BioGRID) [PMID 32707033]; MYO19 (IntAct/BioGRID) [PMID 26496610]; NAE1 (BioGRID) [PMID 22863883]; NCF1 (BioGRID/HPRD) [PMID 10436021, 11716484]; NCF4 (BioGRID/HPRD) [PMID 11716484]; NHERF1 (BIND/IntAct/BioGRID/HPRD) [PMID 9430655, 15020681].
MSN interacts with NME1 (BioGRID) [PMID 35831314]; NOTCH2 (BioGRID) [PMID 26344197]; NPM1 (BioGRID) [PMID 35271311]; NRAS (BioGRID) [PMID 30442766]; NSFL1C (BioGRID) [PMID 22863883]; NSUN2 (BioGRID) [PMID 35831314]; NUCKS1 (BioGRID) [PMID 35831314]; NUPR1 (BioGRID) [PMID 32780723]; OTUB1 (BioGRID) [PMID 35831314]; P4HB (BioGRID) [PMID 26344197]; PAFAH1B1 (BioGRID) [PMID 22863883]; PAFAH1B2 (BioGRID) [PMID 22863883]; PAPSS1 (BioGRID) [PMID 22863883]; PCDH7 (BioGRID) [PMID 36762613]; PCNA (IntAct) [PMID 26030842]; PDHA1 (BioGRID) [PMID 22863883]; PDIA4 (BioGRID) [PMID 22863883]; PEPD (BioGRID) [PMID 35831314]; PFAS (BioGRID) [PMID 22863883]; PFDN1 (BioGRID) [PMID 35271311]; PGD (BioGRID) [PMID 26344197]; PGK1 (BioGRID) [PMID 26344197]; PGK2 (BioGRID) [PMID 26344197]; PHLPP1 (BioGRID) [PMID 33397691]; PIH1D1 (BioGRID) [PMID 28515276].
MSN interacts with PINK1 (BioGRID) [PMID 31300519]; PLEC (HPRD) [PMID 11441066]; PLEK (IntAct) [PMID 19722192]; PLS1 (BioGRID) [PMID 26344197]; PLS3 (BioGRID) [PMID 26344197, 35831314]; PPARG (BioGRID) [PMID 30699358]; PPM1A (HPRD) [PMID 10480873]; PPM1B (HPRD) [PMID 10480873]; PPP1R2 (BioGRID) [PMID 22863883]; PPP2R1A (BioGRID) [PMID 35831314]; PPP2R5D (BioGRID) [PMID 35831314]; PRDX1 (BioGRID) [PMID 35831314]; PRKAB1 (IntAct) [PMID 17353931]; PRKCQ (HPRD) [PMID 9516463]; PRKD2 (IntAct/BioGRID) [PMID 32707033]; PRKN (BioGRID) [PMID 35256949]; PSMA4 (BioGRID) [PMID 35831314]; PSMC3 (BioGRID) [PMID 35831314]; PSMC6 (BioGRID) [PMID 35831314]; PSMD12 (BioGRID) [PMID 35831314]; PSMD13 (BioGRID) [PMID 35831314]; PSMD14 (BioGRID) [PMID 35831314]; PTMA (BioGRID) [PMID 22863883]; PTPN1 (IntAct/BioGRID) [PMID 26496610, 35831314]; PTPN11 (IntAct) [PMID 35384245].
MSN interacts with RAB1A (BioGRID) [PMID 35831314]; RAD50 (BioGRID) [PMID 35831314]; RAP1GDS1 (BioGRID) [PMID 22863883]; RAPH1 (BioGRID) [PMID 35831314]; RARA (BioGRID) [PMID 35271311]; RBM39 (BioGRID) [PMID 28302793]; RBMX (BioGRID) [PMID 35831314]; RCC2 (BioGRID) [PMID 35831314]; RCN1 (BioGRID) [PMID 26344197]; RDX (BioGRID/HPRD) [PMID 15096511, 33961781, 34079125, 35271311]; RGS2 (IntAct) [PMID 24794857]; RHOA (BioGRID) [PMID 15659383]; RHOB (BioGRID) [PMID 31871319, 34079125]; RICTOR (BioGRID) [PMID 35973513]; RNF11 (BioGRID) [PMID 31985874]; ROCK1 (HPRD) [PMID 9516463]; RPS27A (BioGRID) [PMID 35831314]; RUVBL1 (BioGRID) [PMID 35831314]; RYBP (IntAct) [PMID 34316702]; S100A16 (BioGRID) [PMID 22939629]; SEC23A (BioGRID) [PMID 35271311]; SEC24C (BioGRID) [PMID 35271311]; SEC31A (BioGRID) [PMID 35271311]; SELL (BioGRID/HPRD) [PMID 11706008]; SELPLG (BioGRID/HPRD) [PMID 12115638].
MSN interacts with SEPTIN9 (BioGRID) [PMID 35831314]; SIRT7 (BioGRID) [PMID 22586326]; SLC9A1 (HPRD) [PMID 15096511]; SMARCB1 (IntAct) [PMID 30108113]; SMURF1 (BioGRID) [PMID 20804422]; SNCA (BioGRID) [PMID 36634849]; SNCG (IntAct) [PMID 17353931]; SOX2 (BioGRID) [PMID 34732716]; SPN (BioGRID/HPRD) [PMID 9472040, 9616160]; SPTAN1 (BioGRID) [PMID 11441066]; SRCAP (BioGRID) [PMID 22939629]; SSB (BioGRID) [PMID 35831314]; STAT1 (IntAct/BioGRID) [PMID 35140242]; STIP1 (BioGRID) [PMID 26344197, 35831314]; STK10 (BioGRID) [PMID 35831314]; STK24 (BioGRID) [PMID 22863883]; STK38L (IntAct) [PMID 30108113]; SYK (BIND/IntAct) [PMID 12387735]; TAGLN2 (BioGRID) [PMID 26344197]; TATDN1 (BioGRID) [PMID 22863883]; TBCB (BioGRID) [PMID 35831314]; TBP (BioGRID) [PMID 35271311]; TERF1 (IntAct/BioGRID) [PMID 21044950]; TKT (BioGRID) [PMID 26344197]; TMED10 (BioGRID) [PMID 35271311].
MSN interacts with TNFRSF10B (BioGRID) [PMID 15659383]; TNFRSF1A (BioGRID) [PMID 15659383]; TP53 (BioGRID) [PMID 32807901]; TRAF2 (BioGRID) [PMID 35831314]; TRAF6 (IntAct) [PMID 17353931]; TRIM15 (BioGRID) [PMID 25450970]; TRIM67 (BioGRID) [PMID 36215168]; TSC1 (BIND/BioGRID/HPRD) [PMID 10806479, 12226091]; TSPAN33 (IntAct/BioGRID) [PMID 26186194, 28514442]; TUBB (BioGRID) [PMID 34079125]; TUBB3 (BioGRID) [PMID 22863883]; TXNDC5 (BioGRID) [PMID 35831314]; U2AF2 (BioGRID) [PMID 26641092]; UBA52 (BioGRID) [PMID 35831314]; UBB (BioGRID) [PMID 35831314]; UBC (BioGRID) [PMID 35831314]; UCHL3 (BioGRID) [PMID 26344197]; USP11 (BioGRID) [PMID 36490346]; VARS1 (BioGRID) [PMID 35831314]; VAT1 (BioGRID) [PMID 35831314]; VCAM1 (IntAct/BioGRID/HPRD) [PMID 7884872, 12082081, 19738201, 22623428, 23463506]; VCL (BioGRID) [PMID 22863883, 34079125]; VIRMA (BioGRID) [PMID 29507755]; VPS11 (BioGRID) [PMID 21148287]; WASHC4 (BioGRID) [PMID 35271311].
MSN interacts with WDR1 (BioGRID) [PMID 26344197]; XPO1 (BioGRID) [PMID 35831314]; YIPF5 (BioGRID) [PMID 35271311].